PDCL3 (Homo sapiens): relations recorded in curated interaction databases

PDCL3 interacts with AATK (IntAct/BioGRID) [PMID 35384245]; ACTA2 (BioGRID) [PMID 33961781]; ACTB (BioGRID) [PMID 35271311]; ACTBL2 (IntAct/BioGRID) [PMID 28514442, 33961781]; ACTC1 (BioGRID) [PMID 30890647]; ACTG1 (BioGRID) [PMID 35271311]; ACTR1A (BioGRID) [PMID 33961781, 34079125]; ACTR1B (IntAct/BioGRID) [PMID 26186194, 28514442, 33961781, 35271311]; ACTR2 (IntAct/BioGRID) [PMID 26496610, 34079125, 35271311]; ACTRT1 (BioGRID) [PMID 33961781]; ACTRT2 (BioGRID) [PMID 33961781]; ACTRT3 (BioGRID) [PMID 33961781]; ALK (IntAct/BioGRID) [PMID 35384245]; B9D1 (IntAct/BioGRID) [PMID 26638075]; BICD2 (BioGRID) [PMID 28718761]; C8orf82 (BioGRID) [PMID 32877691]; CCT2 (BioGRID) [PMID 33961781, 35271311]; CCT3 (IntAct/BioGRID) [PMID 26344197, 28514442, 33961781, 35271311]; CCT4 (BioGRID) [PMID 26344197, 33961781, 35271311]; CCT5 (BioGRID) [PMID 33961781, 35271311]; CCT6A (BioGRID) [PMID 26344197, 33961781, 35271311]; CCT6B (BioGRID) [PMID 33961781]; CCT7 (IntAct/BioGRID) [PMID 26344197, 28514442, 33961781, 35271311]; CCT8 (BioGRID) [PMID 26344197, 33961781, 35271311]; CSF1R (BioGRID) [PMID 23792958].
PDCL3 interacts with DCAF11 (BioGRID) [PMID 37689310]; DCAF12 (BioGRID) [PMID 33961781]; DCAF13 (BioGRID) [PMID 33961781]; DCAF5 (BioGRID) [PMID 33961781]; DDB2 (BioGRID) [PMID 33961781]; DLD (IntAct/BioGRID) [PMID 29128334]; DTL (BioGRID) [PMID 33961781]; ELAVL1 (BioGRID) [PMID 19322201]; FBXW11 (BioGRID) [PMID 25515538]; FBXW4 (IntAct/BioGRID) [PMID 26186194, 28514442, 33961781]; FBXW8 (BioGRID) [PMID 33961781]; FLT1 (IntAct/BioGRID) [PMID 35384245]; FOXA1 (BioGRID) [PMID 30572598]; GNB2 (BioGRID) [PMID 33961781, 37689310]; GRWD1 (BioGRID) [PMID 37689310]; HDAC1 (IntAct/BioGRID) [PMID 31980649]; IMMP1L (IntAct/BioGRID) [PMID 31617661]; JMJD4 (BioGRID) [PMID 33961781]; KDR (BioGRID) [PMID 23792958]; KIF14 (BioGRID) [PMID 31586073]; KLHDC8B (BioGRID) [PMID 33961781]; KLHL33 (BioGRID) [PMID 33961781]; KLHL8 (BioGRID) [PMID 33961781]; MKS1 (IntAct/BioGRID) [PMID 26638075]; MLST8 (BioGRID) [PMID 33961781].
PDCL3 interacts with MSTO1 (BioGRID) [PMID 33961781]; MTX2 (BioGRID) [PMID 32877691]; NDUFA3 (BioGRID) [PMID 35271311]; NEDD1 (BioGRID) [PMID 33961781]; NUP43 (BioGRID) [PMID 26912792]; PDCD5 (BioGRID) [PMID 35271311]; PDCL (BioGRID) [PMID 33961781, 35271311]; PDCL2 (BioGRID) [PMID 33961781]; PEX7 (IntAct/BioGRID) [PMID 26186194, 28514442, 33961781]; PFDN1 (BioGRID) [PMID 35271311]; PFDN5 (BioGRID) [PMID 35271311]; PGAM4 (BioGRID) [PMID 33961781]; PLAC8L1 (BioGRID) [PMID 33961781]; PNPLA1 (BioGRID) [PMID 33961781]; POC1A (IntAct/BioGRID) [PMID 26638075]; POTEF (BioGRID) [PMID 33961781]; POTEI (BioGRID) [PMID 33961781]; PRDX2 (BioGRID) [PMID 33961781]; PRKCSH (BioGRID) [PMID 35831314]; PTER (BioGRID) [PMID 33961781]; QARS1 (BioGRID) [PMID 35831314]; SAMM50 (BioGRID) [PMID 32877691]; SHMT2 (BioGRID) [PMID 22658674]; SLC25A48 (BioGRID) [PMID 33961781]; SMAD4 (BioGRID) [PMID 31932471].
PDCL3 interacts with SRPK2 (BioGRID) [PMID 26167880]; TAF1C (BioGRID) [PMID 33961781]; TATDN1 (BioGRID) [PMID 33961781]; TCP1 (BioGRID) [PMID 33961781, 35271311]; TRIM67 (BioGRID) [PMID 36215168]; TUBA1A (IntAct/BioGRID) [PMID 29568061]; TUBA4A (BioGRID) [PMID 34079125]; TUBD1 (BioGRID) [PMID 33961781]; TUBG1 (IntAct/BioGRID) [PMID 26496610, 29568061]; TXNDC9 (BioGRID) [PMID 33961781]; USP54 (BioGRID) [PMID 33961781]; UTRN (BioGRID) [PMID 35271311]; VIRMA (BioGRID) [PMID 29507755]; WDR70 (BioGRID) [PMID 33961781]; WDR74 (BioGRID) [PMID 33961781]; WDR86 (BioGRID) [PMID 33961781]; WDR89 (BioGRID) [PMID 33961781]; WRAP53 (BioGRID) [PMID 33961781]; XIAP (BioGRID) [PMID 19012568]; ZNF691 (BioGRID) [PMID 33961781].